microRNA set: CTD-2126E3.3
Species: Homo sapiens
Database: miEAA, NPInter mature

microRNAs (9):
- hsa-miR-1249-3p
- hsa-miR-196b-3p
- hsa-miR-3167
- hsa-miR-339-5p
- hsa-miR-3529-5p
- hsa-miR-379-3p
- hsa-miR-452-3p
- hsa-miR-491-3p
- hsa-miR-876-5p
